N-acetylglucosamine catabolic process (GO:0006046)
Drosophila melanogaster, FlyEnrichr library GO Biological Process GeneRIF Predicted zscore

Set type: genes predicted for the term from their co-expression with genes already linked to it

Genes (39):
aop bowl Brf Dark Dredd ec Fas3 fj ft gbb Ge-1 Hem ihog Kdm2 kkv kto kug Lam mib1 mth mthl5 mys nesd Nrx-IV ptc
rod sd Ser SMC1 spi Src42A su(f) tara tefu Tollo mTor tsh Vang Wnt5
